# PMC3853418-1756-8935-6-34-S3.pdf-6-ZNF415 ZNF415

Organism: Homo sapiens
Source: Enrichr library Rummagene transcription factors
Set type: gene sets mined from supplementary tables of open-access papers
Resource: https://rummagene.com/

Genes (50):
ACER3, ACSF2, ADA, AFAP1, ATP5MK, ATP6V0E2, CLIC3, CMTM8, CNTN5, CSRP2, CTDSPL, DAB2, ETV4, EXT1, FAM20C, FGGY, GPR137, HOPX, HSF2BP, HSPA1B, IKBKE, KCTD12, LARP6, MED19, MUC20,
NEDD4L, NGF, OPTN, PARVA, PBK, PGM1, PINK1, PLEKHF1, RGS10, RNFT2, RPS6KA4, SERPINB7, SIPA1, SLC45A3, SLCO1B1, SLCO1B3, SLCO1B7, ST13, ST13P4, ST13P5, STRADB, SUGT1, THBD, TM7SF2, UQCC3

Study: PMC3853418
